phosphatidylglycerophosphatase activity
Gallus gallus, Gene Ontology annotations

Catalysis of the reaction: phosphatidylglycerophosphate + H2O = phosphatidylglycerol + phosphate.

Identifier: GO:0008962
Parent terms: is a phosphatase activity
Aspect: molecular function
Evidence codes: IBA biological aspect of ancestor; IEA electronic annotation

Genes annotated directly (1):
- PTPMT1 (protein tyrosine phosphatase, mitochondrial 1): enables, IEA; IBA
